# cardiac right ventricle formation

Organism: Rattus norvegicus
Source: Gene Ontology annotations
Aspect: biological process
Evidence codes: IEA electronic annotation; ISO sequence orthology

The developmental process pertaining to the initial formation of a right cardiac ventricle from unspecified parts.

Genes annotated directly (4):
- Hand1 (heart and neural crest derivatives expressed 1): involved in, IEA; ISO
- Hand2 (heart and neural crest derivatives expressed 2): involved in, IEA; ISO
- Notch1 (notch receptor 1): acts upstream of or within, ISO
- Smarcd3 (SWI/SNF related BAF chromatin remodeling complex subunit D3): acts upstream of or within, ISO

Identifier: GO:0003219
Parent terms: is a cardiac ventricle formation; part of cardiac right ventricle morphogenesis
